# ZNF57 (zinc finger protein 57)

Organism: Homo sapiens
Source: ChEA3, ARCHS4 co-expression library
Content: the 300 genes whose expression follows the factor's most closely across public RNA-seq samples

Co-expressed genes (300):
SRIP1, GPKOW, SIAH1P1, BRD4, PFN1P3, MCRS1, DNM1P30, TRBV21-1, NIPA1, MRPL58, ESF1, TRMT10C, ITPR2, BNIP3P30, DTX3L, MED18, KRTAP1-4, PHC1P1, CCT6P2, MRGPRX3, MRPS9, PFN1P4, NDUFS5P2, WASHC3, TCP1,
PPIL1, SLC25A5, FXYD6P2, PSMB5, ABTB3, PRDX3, WBP1LP12, DNM1P31, IGKV2D-19, COQ3, HIKESHI, TSPYL6, ZNF502, EEF1E1, PSMA3, BZW2, METTL17, TIMM23, NAA11, PFN1P2, GTF3C3, OR5S1P, DCAF13, VDAC2, DPPA3,
PAK1IP1, KLF4P1, MAD2L1BP, TLN1, UCHL3, RAN, MRPL28, ESPNL, TLE5, KRTAP13-2, CAMK2D, ILF2, PDCL3, POU2F1, NOP16, CYCS, DPY19L2P4, WBP1LP8, GGCT, NCOA6, MRPL35, PSMA2, LSM12, TIMM17A, EIF4E,
SNAP47, UBXN8, CSE1L, ACP1, RSL1D1, CIC, WBP1LP10, PRDX1, TOM1L1, GNAI2, GAPDHP64, CNBP, PRIM2, CCNC, MAD2L1, NDUFV2, GMNN, EIF3I, ERI2, GNB1, IL19, BCCIP, ZC3H7B, RMDN3, EBP,
NDUFAB1, ZNF35, EIF2S1, GDF9, CDK7, FARSB, ACAT2, DNTTIP2, SLC12A8, DNAJC15, BRIX1, NSL1, CCT8, MTFR2, OCLN, PRKACA, RNASE10, ZNF441, NIP7, CDC123, NIFK, RSRC1, GINS2, BARD1, GLRX3,
MRPL18, THOC2, AQP11, DNMT3L, SRMS, PRDX4, CCT6A, SERAC1, PDZK1P1, DPPA3P2, HSPE1P22, WBP1LP5, MAP7D1, ATP5PO, MRPS35, OOEP, RIOK2, PTRH2, TNRC18, MFAP1, NUP88, ESRP1, APOL2, GEMIN5, DNAJA2,
ATXN7L3, NAA15, PDHA1, ZNF723, AURKA, EXOSC3, NLRP9, CYSTM1, MRPL45, SELE, HSP90AB1, MRPL39, NOP58, TOMM5, GTSF1, PCNPP5, BTBD2, ADD1, TRIM45, CKS1B, MRPL3, ZNF214, KDF1, OTX2, PSMB1,
PSMD12, CSNK1A1, GNB2, OSBPL9, CSTF1, NAE1, BTF3L4P2, MRPL36, CCT2, ZNF473, PSMA5, MINK1, KHDC1L, HIGD1A, ABT1, MAPK1IP1L, ZBTB49, FBXW10B, PRIM1, PKD1L3, DNM2, SF3A3, LY6L, PSMD11, HNRNPUL1,
ATP5PB, CCDC150P1, EHBP1L1, INPPL1, GPN3, MAL2, SH2D4A, ZNF189, NBPF5P, ATP5F1B, EIF3M, TXNDC17, PSMD14, ZBTB4, SPTAN1, MYH9, IGHVII-44-2, TFB2M, ZNF518A, ZFP42, POP7, DPM1, MAPK8IP3, BOLA3, MRPL32,
CCT3, ARHGEF11, MRPL13, TDRD1, ARL17B, PCNA, PPP1R12C, SUV39H2, EIF6, MRPL46, DNAJB2, NCOR2, ARHGEF2, NUP35, COQ10A, SMIM20, REC114, THRAP3, H1-1, CACYBP, MRPL50, PIP5K1C, SCAMP1, GDI1, BRI3BPP1,
MRPS22, SNRNP70, CHMP1B2P, PKN1, ATN1, RAPGEF1, NME1, NAA20, MRPL22, NLRP5, RPL31P9, MDH1, ACTL8, KPNA2, TIMM8A, TMEM259, TAF9, SKI, OOSP2, PRKCSH, RANP5, DKC1, TRMT13, CFAP58, IMP4,
HSPE1-MOB4, TIMP2, ANXA6, RRS1, ACTL6A, PSMA4, WRN, EXOSC7, LENG8, IDH1, GRPEL1, UBE2L3, SCG5, ABR, IMPA1, EPN1, CDK5RAP1, HPF1, HELLS, TRMT5, NOC3L, VTA1, UBE2T, CALM3, RFX6
